Metaphyseal Anadysplasia 2
Homo sapiens, Rat Genome Database disease ontology annotations

Identifier: DOID:9000806
Synonyms: MANDP2
Parent terms: is a Metaphyseal Anadysplasia
Evidence codes: EXP inferred from experiment; IAGP association of genotype and phenotype

Genes annotated directly (1):
- MMP9 (matrix metallopeptidase 9): EXP from CTD; IAGP from ClinVar; IAGP from OMIM; 6 more
